Organism: Homo sapiens
Source: miEAA, miRTarBase mature

microRNAs (11):
hsa-miR-2276-5p, hsa-miR-3183, hsa-miR-335-5p, hsa-miR-3675-3p, hsa-miR-4469, hsa-miR-4723-3p, hsa-miR-642a-5p, hsa-miR-6769b-3p, hsa-miR-6845-3p, hsa-miR-6887-3p, hsa-miR-6892-3p

microRNA set: PKHD1L1
